acetolactate synthase complex
Danio rerio, Gene Ontology annotations

A dimeric (a large and a small chain) or tetrameric (two large and two small chains) enzyme complex. Catalyzes the formation of acetolactate from pyruvate.

Identifier: GO:0005948
Synonyms: acetohydroxyacid synthase complex
Parent terms: is a transferase complex; part of cytoplasm
Aspect: cellular component
Evidence codes: IBA biological aspect of ancestor

Genes annotated directly (1):
- hacl2 (2-hydroxyacyl-CoA lyase 2): part of, IBA
